Perognathus inornatus: curated Gene Ontology annotations
Source: UniProt-GOA
Evidence codes: ISS sequence or structural similarity

mitochondrial inner membrane (cellular component, GO:0005743)
- MT-CYB (Cytochrome b): located in, ISS
